Relations of Homo sapiens KPNA4 in MSigDB transcription factor motif sets, through Pathway Commons

KPNA4 has its expression controlled by GATA1; JUN; MEIS1; SP1.